Organism: Mus musculus
Source: Gene Ontology annotations
Aspect: biological process
Evidence codes: IDA direct assay; IEA electronic annotation; IMP mutant phenotype; ISO sequence orthology; ISS sequence or structural similarity; TAS traceable author statement

Genes annotated directly (7):
- Bmp4 (bone morphogenetic protein 4): involved in, IEA; ISO
- Foxj1 (forkhead box J1): involved in, IMP PMID:16339515
- Ihh (Indian hedgehog): involved in, IMP PMID:19109233
- Nfkbid (nuclear factor of kappa light polypeptide gene enhancer in B cells inhibitor, delta): acts upstream of or within, IDA (negatively regulates T cell differentiation in thymus) PMID:11931770
- Rag2 (recombination activating gene 2): involved in, ISO; IEA
- Zc3h8 (zinc finger CCCH type containing 8): involved in, ISS; IEA; ISO
- Zfp608 (zinc finger protein 608): involved in, TAS PMID:23076336

Further genes annotated to more specific terms (4):
Ptpn2 Tmem131l Cdkn2a Erbb2

GO term: negative regulation of T cell differentiation in thymus
Any process that stops, prevents, or reduces the frequency, rate or extent of T cell differentiation in the thymus.
Identifier: GO:0033085
Synonyms: negative regulation of thymic T cell differentiation; negative regulation of thymocyte cell differentiation; negative regulation of thymocyte differentiation
Parent terms: is a regulation of T cell differentiation in thymus; is a negative regulation of T cell differentiation
Regulates: negatively regulates T cell differentiation in thymus
Child terms with annotated genes: negative regulation of immature T cell proliferation in thymus (5); negative regulation of positive thymic T cell selection (1)
